Follicle stimulating hormone (FSHB)
Therapeutic Target Database, clinical trial target

Gene: FSHB
Synonyms: Follitropin subunit beta; Follitropin beta chain; Follicle-stimulating hormone beta subunit; FSH-beta; FSH-B
Class: Hormone
Function: Together with the alpha chain CGA constitutes follitropin, the follicle-stimulating hormone, and provides its biological specificity to the hormone heterodimer. Binds FSHR, a G protein-coupled receptor, on target cells to activate downstream signaling pathways. Follitropin is involved in follicle development and spermatogenesis in reproductive organs.

Drugs by highest clinical status
Phase 2: Follicle stimulating hormone (modulator)
Phase 1: AKP-501 (modulator)
